Organism: Homo sapiens
Source: MSigDB 2026.2.Hs, Human Phenotype Ontology

Members (19):
ANKRD55 CD247 COL11A1 COL2A1 COL9A2 IL2RA IL2RB LRRC7 MAN2B2 MIR140 MMP13 PFN1 PRG4 PTPN2 PTPN22 SMAD2 SMAD3 STAT4 TRAPPC2

Gene list: HP_KNEE_OSTEOARTHRITIS
Knee osteoarthritis
Exact source: HP:0005086
